Extragonadal germ cell tumor
Homo sapiens, Enrichr library Rare Diseases AutoRIF ARCHS4 Predictions

Set type: genes associated with a disease
Resource: https://amp.pharm.mssm.edu/geneshot/

Genes (200):
ABCD1, ABHD12B, ACIN1, ACP2, ACP5, AHCY, AIF1L, AK4, ALDH4A1, AP1M2, APELA, APOE, ARHGEF16, ARID3B, B4GALT5, BUB1, BUB1B, C13orf42, C1QA, C1QC, C2, CAPG, CARM1, CBS, CBX2,
CD14, CD163, CD68, CDC25A, CDC6, CDCA5, CHAF1A, CHERP, CLDN6, CLN8, CNMD, CNOT1, CRIPTO, CSE1L, CTSB, CTSD, CTSZ, CYFIP1, CYP27A1, CYP2S1, DCAF15, DHX37, DNMT3B, DOT1L, DPPA4,
EIF3B, EMILIN2, EPHA1, EPOP, ESRP1, F11R, FBXL19, FCGRT, FGFR4, FLVCR2, FOXA3, FRAS1, FTL, FZD7, G3BP1, GATAD2A, GLDC, GLUD1, GM2A, GPC4, GRAMD1A, GRN, HCFC1, HHLA1, HIRA,
HNRNPF, HNRNPL, HSD17B4, HSPD1, IDH1, IFI30, IGF2BP3, ILF3, IPO4, JARID2, KCNK5, KDM2B, KHSRP, KLRG2, L1TD1, LAMP1, LARGE2, LGMN, LHFPL2, LILRB4, LIN28A, LMNB1, LRRK1, MAFG, MAN2B1,
MCM3, MCM4, MCM5, MDN1, MERTK, MFHAS1, MGAT1, MLEC, MMP9, MOGS, MSH2, MTA3, MYBL2, NAA50, NACC1, NANOGP8, NASP, NECTIN2, NINJ1, NOP9, NR1H3, PAICS, PARP1, PCK2, PDIA6,
PEPD, PFAS, PGD, PHC1, PHC1P1, PHRF1, PLCB3, PLD2, PLXND1, PODXL, POLR3G, POR, POU5F1, PRDM14, PRDX1, PSAP, PSAT1, PTBP1, RAB17, RAB20, RBPMS2, RCC2, RNPEP, RTEL1, SELENOP,
SEMA4G, SEMA6A, SEMA6B, SEPHS1, SEPHS2, SLC15A3, SLC16A1, SLC25A13, SLC39A1, SLC39A14, SLC5A6, SLC7A3, SLC7A7, SMARCD1, SMG5, SMPD4, SNX5, SPINDOC, SRC, STK24, STK26, STK35, STRN4, TCN2, TDP2,
TEAD2, TEAD4, TENT5B, TERF1, TGIF1, TICRR, TJP2, TKT, TMEM37, TMEM51, TRIM28, TRIM71, TTLL4, TTYH3, UGP2, UNG, USP44, VAC14, VRTN, VSIG4, WDR5, WWC2, XRCC5, ZFP42, ZSCAN10
